GO term: copper chaperone activity
Species: Macaca mulatta
Database: Gene Ontology annotations
Description: Directly binding to and delivering copper ions to a target protein.
Identifier: GO:0016531
Synonyms: copper carrier activity
Parent terms: is a metallochaperone activity
Child terms with annotated genes: superoxide dismutase copper chaperone activity (3)
Aspect: molecular function
Evidence codes: IBA biological aspect of ancestor; IEA electronic annotation

Genes annotated directly (2):
- ATOX1 (antioxidant 1 copper chaperone): enables, IBA; IEA
- COX17 (cytochrome c oxidase copper chaperone COX17): enables, IEA; IBA

Further genes annotated to more specific terms (3):
- ATP7A (ATPase copper transporting alpha)
- CCS (copper chaperone for superoxide dismutase)
- PARK7 (Parkinsonism associated deglycase)
